microRNA set: GO0032733 positive regulation of interleukin 10 production
Species: Rattus norvegicus
Database: miEAA, miRWalk GO mature

microRNAs (1):
rno-miR-1-3p
